GO term: protein localization to cytoplasmic stress granule
Species: Sus scrofa
Database: Gene Ontology annotations
Description: A process in which a protein is transported to, or maintained in, a location within a cytoplasmic stress granule.
Identifier: GO:1903608
Synonyms: protein localisation in cytoplasmic stress granule; protein localisation to cytoplasmic stress granule; protein localization in cytoplasmic stress granule
Parent terms: is a protein localization to organelle
Aspect: biological process
Evidence codes: IEA electronic annotation

Genes annotated directly: involved in, IEA (6):
- YBX1 (Y-box binding protein 1)
- DHX9 (DExH-box helicase 9)
- SSB (small RNA binding exonuclease protection factor La)
- DCP1A (decapping mRNA 1A)
- DDX3X (DEAD-box helicase 3 X-linked)
- TIA1 (TIA1 cytotoxic granule associated RNA binding protein)
